# galactosylceramide catabolic process

Organism: Rattus norvegicus
Source: Gene Ontology annotations
Aspect: biological process
Evidence codes: IEA electronic annotation; ISO sequence orthology

The chemical reactions and pathways resulting in the breakdown of galactosylceramides, any compound formed by the replacement of the glycosidic hydroxyl group of a cyclic form of galactose by a ceramide group.

Genes annotated directly (3):
- Galc (galactosylceramidase): acts upstream of or within, ISO | involved in, IEA; ISO
- Gba3 (glucosylceramidase beta 3): involved in, ISO
- Psap (prosaposin): acts upstream of or within, ISO | involved in, ISO

Identifier: GO:0006683
Synonyms: galactosylceramide breakdown; galactosylceramide catabolism; galactosylceramide degradation
Parent terms: is a galactosylceramide metabolic process; is a galactolipid catabolic process; is a glycosylceramide catabolic process
